# TETRAISOPROPYL PYROPHOSPHORAMIDE

Organism: Homo sapiens
Source: Probes & Drugs

Targets (5):
- ACHE (acetylcholinesterase (Yt blood group)): biochemical pActivity 5.6
- ALDH1A1 (aldehyde dehydrogenase 1 family member A1): biochemical pActivity 4.4
- BCHE (butyrylcholinesterase): biochemical pActivity 6.07
- CHRM1 (cholinergic receptor muscarinic 1): biochemical pActivity 6.6
- HIF1A (hypoxia inducible factor 1 subunit alpha): biochemical pActivity 5.5
